Organism: Homo sapiens
Source: Enrichr library WikiPathways 2024 Human
Set type: genes taking part in a curated pathway
Resource: https://www.wikipathways.org/

Genes (9):
- MCCC1 (methylcrotonyl-CoA carboxylase subunit 1)
- PCCA (propionyl-CoA carboxylase subunit alpha)
- BTD (biotinidase)
- PCCB (propionyl-CoA carboxylase subunit beta)
- HLCS (holocarboxylase synthetase)
- ACACB (acetyl-CoA carboxylase beta)
- MCCC2 (methylcrotonyl-CoA carboxylase subunit 2)
- ACACA (acetyl-CoA carboxylase alpha)
- PC (pyruvate carboxylase)

Set: Biotin Metabolism Including IMDs WP5031
